Organism: Homo sapiens
Source: Harmonizome
Sets of genes/proteins extracted from pathway figures in research publications using optical character recognition, updated for 2024

ATF4, ATF6, TRAF2 (PMC151822__F2; Signaling UPR-mediated cell death (Pathway Figure Optical Character Recognition, ))
BCR, CD22, CSK, LYN, PAG1 (PMC2686461__F1; BCR signaling pathway (Pathway Figure Optical Character Recognition, ))
C5, KLHL27, MVD (PMC10531451__F6; Heatmap of DEPs participated in the mevalonate (MEV) and methylerythritol phosphate (MEP) pathways of terpenoid biosynthesis (Pathway Figure Optical Character Recognition, ))
GALE, GALM, GALT (PMC2075035__F2; Scheme of the Leloir pathway (Pathway Figure Optical Character Recognition, ))
APOE, CTNNB1, GSK3B, SYK, TREM2 (PMC10341567__F7; TREM2/DAP12 pathway (Pathway Figure Optical Character Recognition, ))
GSTM2, KEAP1, SNCA (PMC11201619__F2; Targets to Search for New Pharmacological Treatment in Idiopathic Parkinson’s Disease According to the Single-Neuron Degeneration Model (Pathway Figure Optical Character Recognition, ))
BAK1, EBP, ERF, RPS2, RPS5 (PMC10459989__F5; Schematic diagram of the plant hormone signal transduction pathway and its correlation with DEGs in response to B (Pathway Figure Optical Character Recognition, ))
FOXO1, SIRT1, SIRT2, SIRT3 (PMC10779133__F2; Neuroprotective effects of KBs and KD by providing energy source and improving mitochondrial dysfunction in the brain (Pathway Figure Optical Character Recognition, ))
IGFBP3, IRS1, MTOR (PMC2430503__F1; Resistance to ErbB-targeted cancer therapeutics (Pathway Figure Optical Character Recognition, ))
BRAF, RET (PMC2360215__F1; Activation of the RAS–RAF–MEK pathway in thyroid cancer (Pathway Figure Optical Character Recognition, ))
FAS, MTOR, PC (PMC1483149__F1; Glucose transport and sensing in the maintenance of glucose homeostasis and metabolic harmony (Pathway Figure Optical Character Recognition, ))
BDNF, GRB2, MTOR (PMC10669348__F3; Schematic and simplified overview of the intracellular transduction cascades induced by 5-HT2AR TrkB and Sig-1R receptor activation by psychedelics (Pathway Figure Optical Character Recognition, ))
BAX, MDM2, NSD2 (PMC10650444__F8; Compound 6b for promoting apoptosis of HepG2 cells (Pathway Figure Optical Character Recognition, ))
MTOR, NF1, PTEN, RHEB (PMC2581748__F2; Activation of the mammalian target of rapamycin (mTOR) pathway can result from numerous glioma-associated genetic changes (Pathway Figure Optical Character Recognition, ))
CASR, CD44, NLK, RHO, VANGL1, VANGL2 (PMC11312265__F5; Non-canonical Wnt/PCP and Wnt Ca2+ signaling and their implications in cancer (Pathway Figure Optical Character Recognition, ))
AR, RARA, RXRA, RXRB (PMC2276871__F1; Steroid receptor expression in postnatal day 5-10 developing prostates from oil-treated control rats (A) and neonatally estrogenized rats (B) (Pathway Figure Optical Character Recognition, ))
TRAF1, TRAF2, TRAF3, TRAF5 (PMC1602337__F9; TWEAK-Fn14 signaling system may play a role in stroke pathophysiology (Pathway Figure Optical Character Recognition, ))
AXL, CXCL3, GAS6, TXNIP (PMC10929194__F3; Signaling pathways in the TME (Pathway Figure Optical Character Recognition, ))
ALDOC, PC, PGD, PRLR, TKT (PMC2148057__F6; Sugar metabolism pathways in MCF-7 and ZR75-1 cells profiled by GenMAPP (Pathway Figure Optical Character Recognition, ))
MTOR, PDK1, PI3, PTEN (PMC2496917__F1; Interfering the PI3K/mTOR/p70S6K signaling pathway (Pathway Figure Optical Character Recognition, ))
IRF1, JAK1, JAK2, STAT1 (PMC10145126__F2; PD-L1 regulation by IFNG (Pathway Figure Optical Character Recognition, ))
LCK, NPAT, RAN, REL (PMC2872116__F2; Structuring protein interactions around familiar canonical pathways provides intuitive visualizations (Pathway Figure Optical Character Recognition, ))
CD14, IL1B, MYD88, TLR2, TLR4 (PMC2592794__F1; Monosodium urate (MSU) crystals activate monocytes via the Toll-like receptor (TLR) pathway and the inflammasome (Pathway Figure Optical Character Recognition, ))
MYD88, TLR4, TNF, TRADD, TRAF6 (PMC2855089__F2; NFKB Signaling Pathway (Pathway Figure Optical Character Recognition, ))
IL6R, PIAS3, SOCS1, SOCS3, STAT3 (PMC2733795__F4; Regulation of STAT3 signal transduction pathway (Pathway Figure Optical Character Recognition, ))
RIPK1, TAB1, TAB2, TBK1, TNF (PMC11354414__F3; Cell signaling pathway involving TNFA in activating NFKB (Pathway Figure Optical Character Recognition, ))
FURIN, SMAD2, SMAD3 (PMC2586270__F6; Furin action in pituitary gonadotrope cells (Pathway Figure Optical Character Recognition, ))
CUL3, KEAP1, MAF, RBX1 (PMC10749620__F3; KEAP1-NRF2-ARE pathway (Pathway Figure Optical Character Recognition, ))
CD4, IL2, IL2RB (PMC2323197__F1; Immunosuppression in islet transplantation (Pathway Figure Optical Character Recognition, ))
CD14, CD38, CD40, FGF2, S100A9 (PMC10920326__F2; Differential cellular components within the bone marrow microenvironment involved in immune evasion of MM (Pathway Figure Optical Character Recognition, ))

Collection: PFOCR Pathway Figure Associations 2024
